microRNA set: ZNF641
Species: Homo sapiens
Database: miEAA, miRTarBase mature

microRNAs (82):
- hsa-miR-125a-3p
- hsa-miR-1262
- hsa-miR-1268a
- hsa-miR-1268b
- hsa-miR-1273h-5p
- hsa-miR-1293
- hsa-miR-149-3p
- hsa-miR-1827
- hsa-miR-192-5p
- hsa-miR-214-3p
- hsa-miR-30b-3p
- hsa-miR-30c-1-3p
- hsa-miR-30c-2-3p
- hsa-miR-31-5p
- hsa-miR-3122
- hsa-miR-3165
- hsa-miR-3171
- hsa-miR-3186-5p
- hsa-miR-335-5p
- hsa-miR-3613-3p
- hsa-miR-3619-5p
- hsa-miR-363-5p
- hsa-miR-3665
- hsa-miR-3689a-3p
- hsa-miR-3689b-3p
- hsa-miR-3689c
- hsa-miR-3913-5p
- hsa-miR-3929
- hsa-miR-3938
- hsa-miR-4291
- hsa-miR-4327
- hsa-miR-4478
- hsa-miR-4483
- hsa-miR-450a-1-3p
- hsa-miR-4537
- hsa-miR-455-3p
- hsa-miR-4649-3p
- hsa-miR-4701-3p
- hsa-miR-4710
- hsa-miR-4728-5p
- hsa-miR-4761-5p
- hsa-miR-4793-3p
- hsa-miR-485-5p
- hsa-miR-490-3p
- hsa-miR-508-5p
- hsa-miR-542-3p
- hsa-miR-6499-3p
- hsa-miR-6512-3p
- hsa-miR-6513-5p
- hsa-miR-6516-5p
- hsa-miR-661
- hsa-miR-665
- hsa-miR-6720-5p
- hsa-miR-6736-5p
- hsa-miR-6742-3p
- hsa-miR-6745
- hsa-miR-6748-5p
- hsa-miR-6756-5p
- hsa-miR-6766-5p
- hsa-miR-6769a-5p
- hsa-miR-6769b-5p
- hsa-miR-6776-5p
- hsa-miR-6779-5p
- hsa-miR-6780a-5p
- hsa-miR-6785-5p
- hsa-miR-6788-5p
- hsa-miR-6799-5p
- hsa-miR-6804-5p
- hsa-miR-6849-3p
- hsa-miR-6883-5p
- hsa-miR-6884-5p
- hsa-miR-6890-3p
- hsa-miR-7106-5p
- hsa-miR-7160-5p
- hsa-miR-761
- hsa-miR-766-3p
- hsa-miR-7703
- hsa-miR-7851-3p
- hsa-miR-7854-3p
- hsa-miR-7855-5p
- hsa-miR-887-5p
- hsa-miR-922
